# UBN1

Organism: Homo sapiens
Source: miEAA, miRTarBase mature

microRNAs (18):
hsa-miR-4793-3p hsa-miR-30d-5p hsa-miR-3620-3p hsa-miR-544a hsa-miR-30c-5p hsa-miR-3182 hsa-miR-5589-3p hsa-miR-499b-3p hsa-miR-499a-3p hsa-miR-3130-3p hsa-miR-18a-3p hsa-miR-30b-5p hsa-miR-30a-5p hsa-miR-93-5p hsa-miR-615-3p hsa-miR-6865-3p hsa-miR-335-5p hsa-miR-30e-5p
